Organism: Rattus norvegicus
Source: Gene Ontology annotations
Aspect: biological process
Evidence codes: IEA electronic annotation; ISO sequence orthology

Genes annotated directly (4):
- Lyn (LYN proto-oncogene, Src family tyrosine kinase): involved in, IEA; ISO
- Stat5a (signal transducer and activator of transcription 5A): involved in, ISO
- Gata1 (GATA binding protein 1): involved in, IEA; ISO
- Il25 (interleukin 25): acts upstream of or within, ISO

Further genes annotated to more specific terms (1):
- Gata2 (GATA binding protein 2)

GO term: eosinophil differentiation
The process in which a relatively unspecialized myeloid precursor cell acquires the specializes features of an eosinophil.
Identifier: GO:0030222
Synonyms: eosinophil cell differentiation
Parent terms: is a granulocyte differentiation; is a cell development
Child terms with annotated genes: eosinophil fate commitment (2)
